Phenotype: Elevated circulating 4-hydroxybutyric acid concentration
Species: Homo sapiens
Database: Human Phenotype Ontology gene annotations
Description: Concentration of 4-hydroxybutyric acid in the blood circulation above the upper limit of normal.
Identifier: HP:6000991
Parent terms: is a Elevated circulating hydroxybutyric acid concentration

Genes with this phenotype in their diseases (1):
- ALDH5A1 (aldehyde dehydrogenase 5 family member A1): succinic semialdehyde dehydrogenase deficiency (OMIM:271980)
